Organism: Homo sapiens
Source: Enrichr library Cancer Cell Line Encyclopedia
Set type: genes highly expressed in a cancer cell line relative to other lines
Resource: https://portals.broadinstitute.org/ccle/home

Genes (89):
MYO19 FOXJ1 SCD5 LOC100506377 CFAP126 C13ORF41 C11orf42 EVI5L MAL IL21 LOC285423 ADAM8 IL33R KISS1 SGPP2 CD2AP TADA2A SYNRG DUSP14 DDX52 ADGRF5 LOC415056 INGX REG1CP LOC100506348
KRT33B TM4SF18 LMTK3 ACTL7A AATF SUN3 CFLAR-AS1 LOC100507065 FAM171A2 TM4SF4 ACACA ADCY10 VGLL1 SPEF1 CAPN12 TRPV5 TRIM8 TMEM51-AS1 LOC100505570 LOC283875 ENOPH1 CLDN6 IL37 CFAP96 HHLA2
IFNW1 CLTRN LOC339894 LOC100009676 LOC100507213 H2BW2 TEKTL1 FSCN2 TMEM25 FHIP1A LOC100505964 CBARP ZNHIT3 GARIN3 C17orf78 FRMD8P1 ST6GALNAC5 DHRS11 RAB42 KRT71 PPP1R14D EPHX3 RNF133 ZBBX TMEM95
PERM1 WDR87 FGF11 TRAV21 CRCT1 LOC151300 CSF2 LOC152225 BRDT FAM194C FLJ23867 JCAD MRM1 SFTA2

Gene list: SQ1 LUNG
